divalent metal ion transport (GO:0070838)
Caenorhabditis elegans, WormEnrichr library GO Biological Process AutoRIF Predicted zscore

Set type: genes predicted for the term from their co-expression with genes already linked to it

Genes (200):
abts-3, acr-12, acr-2, apt-9, arcp-1, B0222.1, C01C4.2, C02B8.3, C02H6.3, C06E7.2, C12D5.4, C13G3.1, C15C7.4, C34B4.3, cab-1, capa-1, cha-1, cle-1, clh-2, cpna-5, daf-7, del-1, dgk-5, dop-2, dop-5,
droe-4, exp-2, F02C12.2, F07B10.4, F09G8.5, F10E7.9, F20D6.8, F21C10.3, F21D12.3, F23D12.3, F28E10.1, F43C9.2, F44G4.7, F47B10.3, F54G2.1, F57C7.4, fbxa-24, flp-19, flp-27, flp-5, flp-9, frpr-2, frpr-6, gar-2, gbb-2,
gcy-18, gcy-32, glb-24, glc-3, glr-1, glr-5, gpr-158, ift-139, ins-22, ins-3, ins-30, irk-1, irld-40, K02F2.5, K04E7.1, K09E4.4, kcnl-1, kcnl-3, klp-13, kvs-1, kvs-2, lgc-12, lgc-36, lgc-38, lgc-39,
lgc-4, lgc-57, lgc-58, lim-4, lite-1, lron-4, lron-5, lron-6, lurp-4, madd-4, mcp-1, mec-1, mec-12, mec-17, mec-18, mec-3, mec-7, mec-9, mfsd-6, mps-1, msa-1, mtd-1, nhr-158, nhr-167, nhr-189,
nhr-36, nlp-14, nlp-17, nlp-21, nlp-50, nlp-64, nlp-99, nmr-1, nmr-2, npr-16, npr-18, npr-2, npr-28, npr-29, nrx-1, nssp-24, nssp-30, nssp-52, nssp-54, nssp-55, nssp-58, nssp-6, nssp-86, oig-5, osm-10,
osm-5, pde-4, pdf-1, pdfr-1, pgal-1, pghm-1, pyt-1, R02D5.6, R05G9.5, R11D1.7, R12G8.1, R13H4.5, R13H7.2, rbf-1, rga-6, sbt-1, scd-2, ser-2, shk-1, slo-2, snet-1, snt-4, sol-1, sphr-1, sra-12,
srd-27, srd-28, sre-23, srh-29, sri-2, sri-29, srsy-2, srw-10, srz-47, T01C8.3, T06G6.3, T09A5.14, T09B9.3, T27A10.2, T28D6.5, tag-180, tbc-18, tig-2, tmem-132, trk-1, tsp-7, ttr-39, twk-17, twk-43, tyra-3,
unc-10, unc-104, unc-14, unc-25, unc-41, unc-46, unc-79, unc-80, W02C12.2, W05F2.7, wdr-54, xbx-9, Y102A11A.9, Y106G6G.2, Y41C4A.17, Y73F8A.5, ZC132.11, ZC132.3, ZC132.9, ZC443.4, ZC581.9, zig-2, ZK470.1, ZK54.3, znf-474
